# growth auxotrophic for proline

Organism: Schizosaccharomyces pombe
Source: PomBase single-locus phenotype annotations

Auxotrophy in which a cell is unable to synthesize proline, and therefore requires proline in the medium for vegetative cell growth.

Genes whose perturbation gives this phenotype (2):
- pro2 (glutamate 5-kinase): pro2- (unknown, Not assayed or wild type, cell growth assay) PMID:17248775
- pro1 (gamma-glutamyl phosphate reductase Pro1): pro1- (unknown, Not assayed or wild type, cell growth assay) PMID:17248775

Identifier: FYPO:0005875
Synonyms: growth auxotrophic for proline during vegetative growth; proline auxotrophy
Parent terms: is a auxotrophy
